Organism: Homo sapiens
Source: Harmonizome dataset GO Biological Process Annotations 2015
Set type: biological process

Genes (1):
SPTBN2

Gene list: cerebellar purkinje cell layer morphogenesis
The process in which the anatomical structure of the cerebellar Purkinje cell layer is generated and organized. The Purkinje cell layer lies just underneath the molecular layer of the cerebellar cortex. It contains the neuronal cell bodies of the Purkinje cells that are arranged side by side in a single layer. Candelabrum interneurons are vertically oriented between the Purkinje cells. Purkinje neurons are inhibitory and provide the output of the cerebellar cortex through axons that project into the white matter. Extensive dendritic trees from the Purkinje cells extend upward in a single plane into the molecular layer where they synapse with parallel fibers of granule cells. (Gene Ontology, GO_0021692)
Link: http://amigo.geneontology.org/amigo/term/GO:0021692
